Organism: Caenorhabditis elegans
Source: WormBase phenotype annotations

Genes whose perturbation gives this phenotype (29):
- ekl-1 (Tudor domain-containing protein): (RNAi) WBPaper00035270
- let-92 (Serine/threonine-protein phosphatase 2A catalytic subunit): (RNAi) WBPaper00060803
- cTel54X.2 (F-box domain-containing protein): (RNAi) WBPaper00004215
- dsb-1 (Double-Strand Break factor): (allele) WBPaper00044131
- bir-1 (Chromosomal passenger complex protein bir-1): (RNAi) WBPaper00004303
- cpg-2 (Chondroitin proteoglycan-2): (RNAi) WBPaper00028588
- npr-30 (G-protein coupled receptors family 1 profile domain-containing protein): (RNAi) WBPaper00004215
- unc-116 (Kinesin heavy chain): (RNAi) WBPaper00025176
- csr-1 (Piwi domain-containing protein): (RNAi) WBPaper00035270
- kle-2 (Condensin-2 complex subunit kle-2): (RNAi) WBPaper00032450
- bub-1 (Mitotic checkpoint serine/threonine-protein kinase bub-1): (RNAi) WBPaper00037073
- ify-1 (Securin-like protein): (RNAi) WBPaper00005604
- cls-2 (Protein CLASP-2;TOG domain-containing protein): (RNAi) WBPaper00037073
- coh-3 (Rad21/Rec8-like protein C-terminal eukaryotic domain-containing protein): (RNAi) WBPaper00034684
- spdl-1 (Spindly-like protein spdl-1): (allele) WBPaper00032281
- rack-1 (Small ribosomal subunit protein RACK1): (RNAi) WBPaper00034709
- knl-1 (Outer kinetochore KNL1 complex subunit knl-1): (RNAi) WBPaper00037073
- drh-3 (Helicase ATP-binding domain-containing protein): (RNAi) WBPaper00031021; (RNAi) WBPaper00035270
- air-2 (Aurora/IPL1-related protein kinase 2): (RNAi) WBPaper00004303
- fbxa-6 (F-box domain-containing protein): (RNAi) WBPaper00004215
- chs-1 (Chitin synthase chs-1): (RNAi) WBPaper00028588
- paa-1 (putative serine/threonine-protein phosphatase PP2A regulatory subunit): (RNAi) WBPaper00060803
- him-3 (HORMA domain-containing protein): (allele) WB:WBVar00143865; (RNAi) WBPaper00034684
- hcp-1 (HoloCentric chromosome binding Protein): (RNAi) WBPaper00037073
- cpg-1 (Chondroitin proteoglycan 1): (RNAi) WBPaper00028588
- hcp-2 (HoloCentric chromosome binding Protein): (RNAi) WBPaper00037073
- sep-1 (Separin homolog sep-1): (allele) WBPaper00040142
- ego-1 (RNA-directed RNA polymerase): (RNAi) WBPaper00035270
- capg-2 (CAP-G condensin subunit): (RNAi) WBPaper00032450

Further genes annotated to more specific terms (181):
rad-51, zhp-2, mrt-2, rec-8, F56F4.t1, mrg-1, old-2, syp-1, hrpk-1, gcna-1, moc-3, egl-50, cids-1, npp-18, thoc-2, him-8, htp-2, srgp-1, syp-2, xpf-1, tac-1, K02B12.t1, rad-4, klp-18, C34B2.4,
cra-1, mre-11, mina-1, syp-3, ula-1, hmg-20, set-2, cep-1, C30G12.6, him-2, arp-6, smk-1, mesp-1, klp-16, fbf-2, clec-64, viln-1, nos-2, Y66D12A.16, cki-2, T07G12.20, chk-2, T24F1.10, zim-2, skr-12,
hus-1, him-7, dpy-21, him-4, hil-5, deb-1, F46A9.15, gtsf-1, nhr-2, dcr-1, rsa-1, him-6, sld-2, C05C10.5, lex-1, C17G10.1, gpr-2, smc-5, skr-2, emb-26, Y53C12B.1, ctf-4, air-1, zhp-3, rrf-3,
F56C9.12, mob-4, lin-1, klp-3, him-10, zhp-4, sgo-1, mei-2, vig-1, eri-3, C34F6.1, prp-8, mdf-2, ife-2, rde-2, zim-1, lips-9, parg-1, hpo-9, fbxa-108, plk-2, scc-2, rpa-2, mut-7, sws-1,
top-1, arx-5, duo-1, emb-30, pept-3, zim-3, ZK177.14, fzy-1, eri-5, skr-13, lab-1, dpy-28, eri-1, linc-30, unc-71, mbk-2, coh-1, mut-3, him-14, wbp-11, ogr-2, piga-1, rfs-1, rde-3, gpr-1,
htz-1, gsp-2, Y43E12A.3, K04C2.t3, bud-13, him-17, him-11, F25G6.9, mei-1, xnd-1, her-1, cec-5, T07G12.21, capg-1, F33H2.6, smc-3, W09H1.4, him-13, ppfr-1, him-1, F13D12.5, icd-2, raga-1, brd-1, spig-18,
C37F5.2, klp-15, such-1, dpy-26, prp-38, brc-1, skr-1, W09H1.9, cids-2, him-5, gldr-2, W09G3.7, rad-50, unc-86, him-19, ess-2, htp-1, H31G24.3, chkr-2, htp-3, klp-7, mel-26, zhp-1, lipl-5, sao-1,
fkb-7, mdf-1, atl-1, scc-1, gna-2, dhc-1

Phenotype: meiotic chromosome segregation variant
Variations in the process by which genetic material, in the form of chromosomes, is organized and then physically separated and apportioned to two or more sets during the meiotic cell cycle, compared to control.
Identifier: WBPhenotype:0001499
Parent terms: is a chromosome segregation variant
Child terms with annotated genes: chromosome disjunction defective (185); meiotic sister chromatid segregation variant (6)
